Organism: Pseudomonas aeruginosa PAO1
Source: Gene Ontology annotations
Aspect: biological process
Evidence codes: ISS sequence or structural similarity

Genes annotated directly (1):
- PA0030 (hypothetical protein): involved in, ISS PMID:23763788

GO term: choline biosynthetic process
The chemical reactions and pathways resulting in the formation of choline (2-hydroxyethyltrimethylammonium), an amino alcohol that occurs widely in living organisms as a constituent of certain types of phospholipids and in the neurotransmitter acetylcholine.
Identifier: GO:0042425
Synonyms: choline anabolism; choline biosynthesis; choline formation; choline synthesis
Parent terms: is a choline metabolic process; is a biogenic amine biosynthetic process
